GO term: positive regulation of MDA-5 signaling pathway
Species: Bos taurus
Database: Gene Ontology annotations
Description: Any process that activates or increases the frequency, rate or extent of MDA-5 signaling pathway.
Identifier: GO:1900245
Synonyms: positive regulation of IFIH1 signaling pathway; positive regulation of MDA-5 signalling pathway; positive regulation of melanoma differentiation-associated gene 5 signaling pathway; up regulation of IFIH1 signaling pathway; up regulation of MDA-5 signaling pathway; up regulation of melanoma differentiation-associated gene 5 signaling pathway
Parent terms: is a positive regulation of immune effector process; is a regulation of MDA-5 signaling pathway; is a positive regulation of pattern recognition receptor signaling pathway; is a positive regulation of intracellular signal transduction
Regulates: positively regulates MDA-5 signaling pathway
Aspect: biological process
Evidence codes: IEA electronic annotation

Genes annotated directly (2):
- ANKRD17 (ankyrin repeat domain 17): involved in, IEA
- DHX58 (DExH-box helicase 58): involved in, IEA
